# MP_DECREASED_CEREBELLAR_GRANULE_CELL_NUMBER

Organism: Mus musculus
Source: MSigDB 2026.2.Mm, Mammalian Phenotype Ontology

reduction in the number of the small neurons of the granule cell layer that send parallel fibers to the upper molecular layer, where they synapse with Purkinje cell dendrites

Members (13):
Clcc1, Grid2, Kcnj6, Prkab1, Psap, Pura, Rora, Rpl27a, Scn8a, Ten1, Tmem176b, Tnik, Wdr81

Exact source: MP:0008924
